# aster

Organism: Macaca mulatta
Source: Gene Ontology annotations
Aspect: cellular component
Evidence codes: IEA electronic annotation

An array of microtubules emanating from a spindle pole MTOC that do not connect to kinetochores.

Genes annotated directly (1):
- MAP9 (microtubule associated protein 9): located in, IEA

Further genes annotated to more specific terms (9):
- PAFAH1B1 (platelet activating factor acetylhydrolase 1b regulatory subunit 1)
- FAM161A (FAM161 centrosomal protein A)
- NUMA1 (nuclear mitotic apparatus protein 1)
- MAPRE3 (microtubule associated protein RP/EB family member 3)
- MISP (mitotic spindle positioning)
- KIF18B (kinesin family member 18B)
- MAPRE1 (microtubule associated protein RP/EB family member 1)
- KIF18A (kinesin family member 18A)
- CCSAP (centriole, cilia and spindle associated protein)

Identifier: GO:0005818
Parent terms: is a intracellular membraneless organelle; is a supramolecular complex; part of spindle
Child terms with annotated genes: astral microtubule (10)
